Organism: Mus musculus
Source: Enrichr library MGI Mammalian Phenotype 2017
Set type: genes associated with a phenotype

Genes (30):
- Actc1 (actin, alpha, cardiac muscle 1)
- Foxh1 (forkhead box H1)
- Igf2r (insulin-like growth factor 2 receptor)
- Hif1a (hypoxia inducible factor 1, alpha subunit)
- Tgm2 (transglutaminase 2, C polypeptide)
- Aars1 (alanyl-tRNA synthetase 1)
- Htr2b (5-hydroxytryptamine (serotonin) receptor 2B)
- Calcrl (calcitonin receptor-like)
- Foxp1 (forkhead box P1)
- Abi1 (abl interactor 1)
- Mybpc3 (myosin binding protein C, cardiac)
- Pdgfrb (platelet derived growth factor receptor, beta polypeptide)
- Nf1 (neurofibromin 1)
- Nkx2-5 (NK2 homeobox 5)
- Ncoa6 (nuclear receptor coactivator 6)
- Xirp2 (xin actin-binding repeat containing 2)
- Bin1 (bridging integrator 1)
- Myh6 (myosin, heavy polypeptide 6, cardiac muscle, alpha)
- Adm (adrenomedullin)
- Morf4l1 (mortality factor 4 like 1)
- Sall4 (spalt like transcription factor 4)
- Notch1 (notch 1)
- Ryr2 (ryanodine receptor 2, cardiac)
- Des (desmin)
- Grk2 (G protein-coupled receptor kinase 2)
- Foxm1 (forkhead box M1)
- Srsf10 (serine and arginine-rich splicing factor 10)
- Fxr1 (FMR1 autosomal homolog 1)
- Rbpj (recombination signal binding protein for immunoglobulin kappa J region)
- Abl1 (Abl proto-oncogene 1, non-receptor tyrosine kinase)

Gene set: MP:0002190 disorganized myocardium
